# LIMK1

Organism: Homo sapiens
Source: Harmonizome dataset Kinase Library Tyrosine Kinome Atlas
Set type: kinase
Association: substrate-kinase associations from high-thorughput and low-thoroughput phosphoproteomics data
Measurement: protein expression by mass spectrometry

LIM domain kinase 1. There are approximately 40 known eukaryotic LIM proteins, so named for the LIM domains they contain. LIM domains are highly conserved cysteine-rich structures containing 2 zinc fingers. Although zinc fingers usually function by binding to DNA or RNA, the LIM motif probably mediates protein-protein interactions. LIM kinase-1 and LIM kinase-2 belong to a small subfamily with a unique combination of 2 N-terminal LIM motifs and a C-terminal protein kinase domain. LIMK1 is a serine/threonine kinase that regulates actin polymerization via phosphorylation and inactivation of the actin binding factor cofilin. This protein is ubiquitously expressed during development and plays a role in many cellular processes associated with cytoskeletal structure. This protein also stimulates axon growth and may play a role in brain development. LIMK1 hemizygosity is implicated in the impaired visuospatial constructive cognition of Williams syndrome. Alternative splicing results in multiple transcript variants encoding distinct isoforms.[provided by RefSeq, Feb 2011] (NCBI Entrez Gene Database, 3984)

Genes (100):
- BCS1L (BCS1 ubiquinol-cytochrome c reductase complex chaperone)
- PPP1R8 (protein phosphatase 1 regulatory subunit 8)
- INPP4B (inositol polyphosphate-4-phosphatase type II B)
- PINK1 (PTEN induced kinase 1)
- TNNI3 (troponin I3, cardiac type)
- POLR1G (RNA polymerase I subunit G)
- NHLRC2 (NHL repeat containing 2)
- YBX3 (Y-box binding protein 3)
- RGPD1 (RANBP2 like and GRIP domain containing 1)
- RGPD3 (RANBP2 like and GRIP domain containing 3)
- RGPD4 (RANBP2 like and GRIP domain containing 4)
- RANBP2 (RAN binding protein 2)
- SPRR2B (small proline rich protein 2B)
- TBC1D3C (TBC1 domain family member 3C)
- FBXO11 (F-box protein 11)
- PADI2 (peptidyl arginine deiminase 2)
- HPSE (heparanase)
- LHX3 (LIM homeobox 3)
- ATP5PD (ATP synthase peripheral stalk subunit d)
- SRSF10 (serine and arginine rich splicing factor 10)
- HNRNPL (heterogeneous nuclear ribonucleoprotein L)
- RHOU (ras homolog family member U)
- ADAM15 (ADAM metallopeptidase domain 15)
- SERPINB9 (serpin family B member 9)
- NDUFS6 (NADH:ubiquinone oxidoreductase subunit S6)
- H3C1 (H3 clustered histone 1)
- PPP1CA (protein phosphatase 1 catalytic subunit alpha)
- FZD2 (frizzled class receptor 2)
- ACAP1 (ArfGAP with coiled-coil, ankyrin repeat and PH domains 1)
- CCR5 (C-C motif chemokine receptor 5)
- COX6C (cytochrome c oxidase subunit 6C)
- CPT1B (carnitine palmitoyltransferase 1B)
- NDUFB10 (NADH:ubiquinone oxidoreductase subunit B10)
- CSRP1 (cysteine and glycine rich protein 1)
- CASC3 (CASC3 exon junction complex subunit)
- NMD3 (NMD3 ribosome export adaptor)
- RBX1 (ring-box 1)
- SNU13 (small nuclear ribonucleoprotein 13)
- EGR1 (early growth response 1)
- PFKM (phosphofructokinase, muscle)
- RFTN1 (raftlin, lipid raft linker 1)
- TRA2A (transformer 2 alpha homolog)
- GPATCH8 (G-patch domain containing 8)
- CDK13 (cyclin dependent kinase 13)
- ECT2L (epithelial cell transforming 2 like)
- KANK2 (KN motif and ankyrin repeat domains 2)
- BUD23 (BUD23 rRNA methyltransferase and ribosome maturation factor)
- RPAP3 (RNA polymerase II associated protein 3)
- PEX1 (peroxisomal biogenesis factor 1)
- TENM3 (teneurin transmembrane protein 3)
- MRC2 (mannose receptor C-type 2)
- SNAP23 (synaptosome associated protein 23)
- ROR1 (ROR family WNT receptor 1)
- MAK (male germ cell associated kinase)
- KIF26A (kinesin family member 26A)
- NAT2 (N-acetyltransferase 2)
- MTHFS (methenyltetrahydrofolate synthetase)
- ST20-MTHFS (ST20-MTHFS readthrough)
- TPX2 (TPX2 microtubule nucleation factor)
- ZC3H4 (zinc finger CCCH-type containing 4)
- PAK4 (p21 (RAC1) activated kinase 4)
- DCTN4 (dynactin subunit 4)
- FN1 (fibronectin 1)
- MYD88 (MYD88 innate immune signal transduction adaptor)
- MPLKIP (M-phase specific PLK1 interacting protein)
- ATP7A (ATPase copper transporting alpha)
- NUFIP1 (nuclear FMR1 interacting protein 1)
- ITGB5 (integrin subunit beta 5)
- LMTK2 (lemur tail kinase 2)
- SOCS6 (suppressor of cytokine signaling 6)
- CKAP2L (cytoskeleton associated protein 2L)
- JPH2 (junctophilin 2)
- GTF2F2 (general transcription factor IIF subunit 2)
- APBB1IP (amyloid beta precursor protein binding family B member 1 interacting protein)
- ETV4 (ETS variant transcription factor 4)
- SLA2 (Src like adaptor 2)
- EIF4ENIF1 (eukaryotic translation initiation factor 4E nuclear import factor 1)
- RIPOR3 (RIPOR family member 3)
- SPATS2L (spermatogenesis associated serine rich 2 like)
- MYL12B (myosin light chain 12B)
- ZNF579 (zinc finger protein 579)
- RNF169 (ring finger protein 169)
- ACOT7 (acyl-CoA thioesterase 7)
- ZNF322 (zinc finger protein 322)
- ZFPL1 (zinc finger protein like 1)
- NUFIP2 (nuclear FMR1 interacting protein 2)
- RFFL (ring finger and FYVE like domain containing E3 ubiquitin protein ligase)
- RREB1 (ras responsive element binding protein 1)
- STRBP (spermatid perinuclear RNA binding protein)
- WIPF2 (WAS/WASL interacting protein family member 2)
- SYNCRIP (synaptotagmin binding cytoplasmic RNA interacting protein)
- MIXL1 (Mix paired-like homeobox)
- PQBP1 (polyglutamine binding protein 1)
- NUAK2 (NUAK family kinase 2)
- PRKAA2 (protein kinase AMP-activated catalytic subunit alpha 2)
- SERPINB8 (serpin family B member 8)
- FKBP10 (FKBP prolyl isomerase 10)
- ENAH (ENAH actin regulator)
- MOK (MOK protein kinase)
- SETDB1 (SET domain bifurcated histone lysine methyltransferase 1)
